Organism: Macaca mulatta
Source: Gene Ontology annotations
Aspect: biological process
Evidence codes: IEA electronic annotation

Genes annotated directly: involved in, IEA (4):
CD34 EDN1 EDNRA PECAM1

GO term: glomerular endothelium development
The process whose specific outcome is the progression of the glomerular endothelium over time, from its formation to the mature structure. The glomerular endothelium is an epithelial tissue that covers the internal surfaces of the glomerulus.
Identifier: GO:0072011
Parent terms: is a endothelium development; is a glomerular epithelium development; part of glomerulus vasculature development
